# SLC12A4

Organism: Homo sapiens
Source: Harmonizome dataset Pathway Commons Protein-Protein Interactions
Set type: interacting protein
Association: protein-protein associations from low-throughput or high-throughput protein-protein interaction data
Measurement: association by data aggregation

solute carrier family 12 (potassium/chloride transporter), member 4. This gene encodes a member of the SLC12A transporter family. The encoded protein mediates the coupled movement of potassium and chloride ions across the plasma membrane. This gene is expressed ubiquitously. Multiple alternatively spliced transcript variants encoding distinct isoforms have been found for this gene. [provided by RefSeq, Jan 2013] (NCBI Entrez Gene Database, 6560)

Genes (9):
- AGT (angiotensinogen)
- CD55 (CD55 molecule (Cromer blood group))
- FLOT1 (flotillin 1)
- PLP2 (proteolipid protein 2)
- LYN (LYN proto-oncogene, Src family tyrosine kinase)
- TMEM43 (transmembrane protein 43)
- UBC (ubiquitin C)
- ATF7IP (activating transcription factor 7 interacting protein)
- ILF3 (interleukin enhancer binding factor 3)

Link: http://www.ncbi.nlm.nih.gov/gene/6560
